ZNF577 (zinc finger protein 577)
Homo sapiens, TransmiR v3, ChIP-seq

Level 1: binding at a predicted promoter (26):
hsa-mir-12136 hsa-mir-128-1 hsa-mir-1291 hsa-mir-1294 hsa-mir-1469 hsa-mir-151a hsa-mir-193b hsa-mir-3127 hsa-mir-3145 hsa-mir-365a hsa-mir-3660 hsa-mir-4727 hsa-mir-4793 hsa-mir-597 hsa-mir-601 hsa-mir-630 hsa-mir-640 hsa-mir-6506 hsa-mir-6516 hsa-mir-6728 hsa-mir-6741 hsa-mir-6796 hsa-mir-6845 hsa-mir-6851 hsa-mir-7-3
hsa-mir-7150

Level 2: binding at a promoter supported by high-throughput data (7):
hsa-mir-298 hsa-mir-3165 hsa-mir-96 hsa-mir-183 hsa-mir-182 hsa-mir-2110 hsa-mir-296
